# UMRC3

Organism: Homo sapiens
Source: Harmonizome dataset DepMap CRISPR Gene Dependency
Set type: cell line
Association: gene-cell line associations by sensitivity of cell line to gene knockdown
Measurement: relative cell proliferation

Renal Clear Cell Carcinoma cell line (Cancer Dependency Map)

Genes (467):
MBL2, TAL2, TEX261, MID1IP1, UCHL1, NR2F2, ATP6V1B1, NEXN, ANKRD53, PDLIM7, COL4A4, RBPMS, EPAS1, IFT140, ADISSP, AKT1S1, LIN7B, OR2T5, POFUT3, WDR89, MCFD2, ANKS3, APMAP, PHOSPHO1, ANGPTL8,
ADGRF3, ZNF605, GAN, ZNF337, DRD2, RYR2, DGAT1, APBA3, ZNF34, SLC27A1, ZNF7, XXYLT1, CFAP70, PCDHB3, ATAD2B, ZNF782, CSNK1D, DNAJC21, ZC3HAV1L, CDH15, CATSPERE, GPR17, TMEM82, SPIRE2, TXNDC2,
BICDL2, FSTL3, PROK2, KIF2B, TRIM10, FES, ADAM9, EXOC6B, GBX1, MYLK, ANXA8, ARC, UGT1A3, SCGB1D1, SLC45A4, SHF, NAGK, TMEFF2, SLC28A1, TMEM184B, LGALS9C, TARBP1, CCL26, ERC2, THAP8,
IFI27, LINGO4, VPS37B, MELTF, IMPDH1, CRYAA, RADIL, CORO1C, PLXNA3, ESPNL, LRP2, TPD52L2, BCL10, TUBB1, SYTL3, CCNP, PAIP2B, ACOT2, GCC2, RFX4, RHOH, MEIS3, TCN2, TMC3, IL38,
CD248, GMCL1, ZNF483, LNP1, STK17A, IL17RC, CNNM3, HORMAD2, OLFM4, IQCC, CALHM4, PAX8, CDHR1, HPSE2, ZDHHC23, MYO1A, COL10A1, TPMT, OR4D6, TRPV4, SCLT1, FUT2, THAP12, EEF1E1, GPRC5B,
TRAF3IP3, EDARADD, SMCO4, MYCBPAP, CYP2C8, MRGPRX1, C11orf91, SLC16A5, TPGS2, ACSM4, CAMTA1, WNT9B, ESRP2, AMPH, TCF23, DMAC2, GPS2, COMTD1, DYNC1LI1, LGALS2, H4C5, RAB33B, TPPP, PROM2, TMEM129,
MPO, WBP2, CALCB, REP15, CCNT2, FRS2, TXNL1, GJB5, FIGLA, SH3BP1, GATD1, CD3D, HMGXB3, MMP13, BTBD18, CYRIB, ZNF638, ZNF428, SAMD14, FGFR1, C14orf93, DBNL, LSM1, ERCC4, TNFRSF11A,
SRD5A3, CHFR, OR2T27, SHMT2, RNF222, SLC39A1, PDGFRB, NFATC3, BCHE, RNF7, EMC6, TMEM150A, DLX4, FCHO2, PLEC, MCU, FAM234B, ADAM11, EIF4EBP2, DNAJB12, TBC1D15, RBM34, SELENBP1, TECPR1, CORT,
CCDC13, HIC1, H4C2, B3GNT4, BRMS1L, DCPS, CABLES2, TMEM39B, OCM, RECQL, YWHAH, ZNF282, CRLF1, SOSTDC1, TMTC1, ZNF280C, C1QTNF9B, SLC6A3, CHST10, GATA5, KLF14, IDH3G, PPP1R16A, PLCB1, ANKRD2,
BLTP3B, SAMD5, EOLA1, MDK, APOBEC3C, MPV17, EXD3, NCDN, OLFM2, OXSM, LYG2, OR2G2, CLSTN3, MRM1, H2BC7, PGAM5, MAP4K4, TBX18, JMJD1C, GLT8D2, EPC2, UTS2R, SH2D3C, SPATA12, GRTP1,
SLC25A14, SLC9C1, STRN, LMNTD2, DNASE1, SNX20, EFEMP1, TRAF6, MLXIPL, CD274, B3GAT2, BNIP5, HNF1B, RSRP1, KREMEN2, TRIM65, ARNT, VPS36, SLC25A20, CXXC4, TACC2, C11orf71, ATPSCKMT, LRRC41, GFRA4,
BRIP1, PDLIM1, MTF1, POC1A, IFIT1B, IFIH1, KIAA2013, SLC60A1, C11orf87, KBTBD13, SP2, SIRPB2, KIFC1, ARHGAP26, LCT, SERPINE2, WFDC10A, SIPA1L2, CREB3L1, PITHD1, STH, MLX, PTGES3, ZSCAN10, OR9A4,
RNASEH2C, TRIM25, PITPNM2, FBXO32, RNASEH1, YTHDF1, SPATA45, ZIC5, APPL2, OR2K2, ADAMTSL5, MORN1, ETNPPL, GIPC3, SDS, GAS1, CIMAP1B, SHISA5, SLC9A3, PIEZO1, SPRED3, XRCC1, HOOK3, ZFP3, NTSR1,
DLL3, CAMK2G, ZNF35, DSCC1, TPSG1, CALML6, SMAP1, ANKRD11, OR52B2, EXOC3L1, ZNF395, ATOH7, SLC25A28, FTMT, CAPN7, UNC13A, PLAGL1, CCDC97, PRR22, NYAP2, CBLN3, ARHGDIG, HOGA1, STYX, STMND1,
HSD17B14, ZC3H7A, ARHGEF18, FBXL18, GAS2L3, STEAP3, DDX31, EOLA2, MAPK13, XYLT2, ADIPOQ, STK39, CHD1, MXRA7, DCAF12L1, TMX4, DEFB127, INMT, SLC6A8, BOLL, FCMR, PPP6R3, ITGA4, CDIP1, TIPE1,
MTA2, RNASEH2A, GOLGA3, NDUFV3, GPR179, NID1, KLHL17, TNIP2, ACVR1C, ZYG11B, MYL12A, CDC42BPB, ZDHHC14, H4C4, ZNF236, UAP1, CACNA1B, ATXN7L3B, KRTAP10-11, CAMK1, SLC10A2, POLE3, LMF1, KMT2E, OR13H1,
SRPK3, COIL, PARD6B, LRRC37A3, ARHGEF5, THEMIS, THOP1, PDCD6, MT1F, IQCF5, CAMLG, DTNB, KLHDC10, ERGIC1, DNAH5, HTRA4, ZNF629, EMX1, DBF4B, SIRT3, EXT2, PSG8, CTAGE1, SLC1A5, TMBIM4,
AMBRA1, CHRNA4, ZNF583, STAMBPL1, DLGAP5, ANXA8L1, MRPL11, MRPL13, PLK2, DNAJC4, DPY19L2, SMIM18, CORO7, CELSR3, SLC30A10, C5orf34, GDPD2, PAXIP1, RNF113B, EMP2, KLHL21, PEX5L, TTC9, SLC25A25, BHLHA15,
EPB42, FAM161B, MOV10L1, C17orf107, MSANTD1, PACSIN3, ZNF649, BSDC1, CPN2, MYLK2, TBX6, TCTN3, TBKBP1, ADH4, WNT2B, ACSF2, NME1

Link: https://depmap.org/portal/cell_line/ACH-001687
